Organism: Homo sapiens
Source: Harmonizome dataset WikiPathways Pathways 2024
Set type: pathway
Association: protein-pathway associations from curated pathways
Measurement: association by literature curation

Genes (184):
NPHP4, CEP19, TMEM17, PIK3R4, AHI1, NEK1, WDR35, IFT57, ALMS1, TCTN2, DRC4, BBIP1, DYNC2H1, DNAAF2, CEP120, CCDC39, RPGRIP1, C2CD3, GALNT11, ATXN10, INVS, CNGB1, PIBF1, POMGNT1, XPNPEP3,
IFT122, PKD2, TCTN3, MKS1, ODAD4, TMEM231, DYNC2LI1, PKHD1, DNAAF6, CCNO, INTU, DNAI2, BBS12, TMEM138, CCDC40, CPLANE1, WDR19, RP1L1, NPHP3, RSPH9, IFT38, LCA5, ZNF423, ARL2BP, KIZ,
ADCY6, SUFU, BBS4, ARL6, SPAG1, B9D2, DNAJB13, NEK9, IFT52, B9D1, POC1A, TMEM237, HYLS1, ODAD1, DNAAF1, DNAAF11, POC1B, EVC, CSPP1, TAPT1, IFT54, CFAP418, DRC2, DNAAF3, TUB,
DRC1, NME9, TBC1D32, RAB23, CEP104, GLI2, DNAAF19, SCLT1, DYNLT2B, RSPH3, DCDC2, ODAD2, DDX59, GPR161, AK7, OCRL, CEP290, PDE6D, ZMYND10, BBS10, KIF7, BBS5, PCARE, HYDIN, TTBK2,
TTC8, DNAH6, IFT43, RP1, CCDC28B, TCTN1, GLI3, USP9X, CFAP298, NPHP1, CEP41, CFAP52, FAM161A, PLK4, DYNC2I1, SMO, PKD1, CFAP410, IFT27, IFT80, TTC21B, SPATA7, IFT81, RSPH1, DNAAF5,
EVC2, PKD1L1, TMEM107, CEP83, MKKS, NEK2, SDCCAG8, TULP1, IQCB1, DNAI1, TMEM216, CRX, DYNC2I2, ARL3, RP2, RPGRIP1L, CFAP53, BBS9, TTLL5, CEP78, NME7, IFT172, DNAAF4, CNGA1, KATNIP,
DNAH11, RSPH4A, OFD1, TMEM67, KIAA0753, UNC119, WDPCP, IFT140, CC2D2A, TRIM32, ZIC2, EFHC1, CILK1, MCIDAS, ANKS3, KIAA0586, BBS7, CEP164, LZTFL1, ARL13B, TOPORS, NEK8, CCNQ, INPP5E, MAK,
BBS2, BBS1, ODAD3, ANKS6, GLIS2, DNAL1, RAB28, CENPF, FLCN

Gene list: Ciliopathies
Link: https://www.wikipathways.org/pathways/WP4803.html
